# PD006740

Organism: Homo sapiens
Source: Probes & Drugs

Targets (4):
- CASP6 (caspase 6): biochemical pActivity 5.8
- CASP7 (caspase 7): cellular pActivity 5.21
- DNAB: biochemical pActivity 4.57
- RAD51 (RAD51 recombinase): biochemical pActivity 5.26
